Organism: Mus musculus (genes given as human orthologs)
Source: Harmonizome dataset MPO Gene-Phenotype Associations
Set type: phenotype
Association: gene-phenotype associations from phenotyping studies of knockout mice
Measurement: association by various assays depending on phenotype

Genes (11):
BCAM, CDKN1C, CFTR, CLDN15, EPCAM, FOXL1, ID2, LIPA, NKX2-3, PTK6, SMTN

Gene set: abnormal jejunum morphology
any structural anomaly of the portion of the small intestine that extends from the duodenum to the ileum (Mammalian Phenotype Ontology, MP_0004002)
Link: http://www.informatics.jax.org/searches/Phat.cgi?id=MP:0004002
